GO Biological Process Annotations 2015
Organism: Homo sapiens
Source: Harmonizome

prostate gland stromal morphogenesis: CRIP1, FOXA1, IGF1
  The process in which the prostate gland stroma is generated and organized. The prostate gland stroma is made up of the mesenchymal or fibroblast cells of the prostate gland. (Gene Ontology, GO_0060741)
maturation of lsu-rrna: BOP1, PES1, RPF1, RPF2, WDR12
  Any process involved in the maturation of a precursor Large SubUnit (LSU) ribosomal RNA (rRNA) molecule into a mature LSU-rRNA molecule. (Gene Ontology, GO_0000470)
negative regulation of pro-b cell differentiation: HES1, HES5, NOTCH1
  Any process that stops, prevents or reduces the frequency, rate or extent of pro-B cell differentiation. (Gene Ontology, GO_2000974)
l-xylitol metabolic process: SORD
  The chemical reactions and pathways involving L-xylitol, a five-carbon sugar alcohol derived from xylose by reduction of the carbonyl group. It is as sweet as sucrose and is used as a noncariogenic sweetner and as a sugar substitute in diabetic diets. (Gene Ontology, GO_0051164)
mrna pseudouridine synthesis: DKC1
  The intramolecular conversion of uridine to pseudouridine in an mRNA molecule. (Gene Ontology, GO_1990481)
negative regulation of rna interference: ADAR, TERT
  Any process that stops, prevents or reduces the frequency, rate or extent of RNA interference. (Gene Ontology, GO_1900369)
positive regulation of peripheral tolerance induction: FOXP3
  Any process that activates or increases the frequency, rate, or extent of peripheral tolerance induction. (Gene Ontology, GO_0002660)
detoxification of cadmium ion: SLC30A1
  Any process that reduces or removes the toxicity of cadmium ion. These may include transport of cadmium away from sensitive areas and to compartments or complexes whose purpose is sequestration of cadmium ion. (Gene Ontology, GO_0071585)
branching involved in pancreas morphogenesis: PROX1
  The process in which the branches of the pancreas are generated and organized. (Gene Ontology, GO_0061114)
base-excision repair, dna ligation: HMGB1, HMGB2, LIG3
  The ligation by DNA ligase of DNA strands. Ligation occurs after polymerase action to fill the gap left by the action of endonucleases during base-excision repair. (Gene Ontology, GO_0006288)
calcium-dependent cell-matrix adhesion: DAG1, TRPM7
  The binding of a cell to the extracellular matrix via adhesion molecules that require the presence of calcium for the interaction. (Gene Ontology, GO_0016340)
regulation of cholesterol transporter activity: APOA2, PPARG
  Any process that modulates the rate, frequency, or extent of cholesterol transporter activity. (Gene Ontology, GO_0060694)
histone h2a-s139 phosphorylation: HMGA2
  The modification of histone H2A by the addition of an phosphate group to a serine residue at position 139 of the histone. (Gene Ontology, GO_0035978)
positive regulation of integrin activation: CXCL13, PIEZO1, PLEK, SRC
  Any process that activates or increases the frequency, rate, or extent of integrin activation. (Gene Ontology, GO_0033625)
negative regulation of oocyte maturation: NPPC, NPR2, WEE2
  Any process that stops, prevents or reduces the frequency, rate or extent of oocyte maturation. (Gene Ontology, GO_1900194)
urea transmembrane transport: AQP10, AQP3, AQP7, AQP9, SLC14A1, SLC14A2
  The process in which urea, the water-soluble compound H2N-CO-NH2, is transported from one side of a membrane to the other by means of some agent such as a transporter or pore. (Gene Ontology, GO_0071918)
gamma-delta t cell activation: JAML, CXADR, JAG2, MICA, MICB
  The change in morphology and behavior of a gamma-delta T cell resulting from exposure to a mitogen, cytokine, chemokine, cellular ligand, or an antigen for which it is specific. (Gene Ontology, GO_0046629)
postsynaptic density organization: PTEN, SHANK3
  A process that results in the assembly, arrangement of constituent parts, or disassembly of a postsynaptic density, a region that lies adjacent to the cytoplasmic face of the postsynaptic membrane at excitatory synapse. (Gene Ontology, GO_0097106)
negative regulation of male gonad development: ASMT, WNT4
  Any process that stops, prevents, or reduces the frequency, rate or extent of male gonad development. (Gene Ontology, GO_2000019)
carnitine metabolic process, coa-linked: ACADL, ACADM, CRAT
  The chemical reactions and pathways involving carnitine, where metabolism is linked to CoA. (Gene Ontology, GO_0019254)
histone glutamine methylation: FBL
  The modification of a histone by addition of a methyl group to an glutamine residue. (Gene Ontology, GO_1990258)
establishment of chromatin silencing: SIRT1
  The initial formation of a transcriptionally silent chromatin structure such as heterochromatin. (Gene Ontology, GO_0006343)
cellular magnesium ion homeostasis: EDN3, KEL, TRPM7, XK
  Any process involved in the maintenance of an internal steady state of magnesium ions at the level of a cell. (Gene Ontology, GO_0010961)
regulation of fractalkine biosynthetic process: AZU1
  Any process that modulates the frequency, rate or extent of the chemical reactions and pathways resulting in the formation of fractalkine, a chemokine involved in the control of the key regulatory mechanisms of cell trafficking at sites of inflammation. (Gene Ontology, GO_0050752)
mitochondrial rna 5'-end processing: PNPT1, TRMT10C
  Any process involved in forming the mature 5' end of an RNA molecule transcribed from a mitochondrial genome; occurs in the mitochondrion. (Gene Ontology, GO_0000964)
single-organism membrane invagination: ATG7, ATG9A
  A membrane invagination which involves only one organism. (Gene Ontology, GO_1902534)
histone h3-k14 acetylation: BRD4, KAT2A, MEAF6
  The modification of histone H3 by the addition of an acetyl group to a lysine residue at position 14 of the histone. (Gene Ontology, GO_0044154)
l-arabinose metabolic process: OTOG
  The chemical reactions and pathways involving L-arabinose, the D-enantiomer of arabino-pentose. L-arabinose occurs free, e.g. in the heartwood of many conifers, and in the combined state, in both furanose and pyranose forms, as a constituent of various plant hemicelluloses, bacterial polysaccharides etc. (Gene Ontology, GO_0046373)
protein localization to adherens junction: DLG5, DSP, MPP7, SCRIB
  Any process in which a protein is transported to, and/or maintained at the adherens junction. (Gene Ontology, GO_0071896)
regulation of anterior head development: LHX1, SSBP3
  Any process that modulates the frequency, rate or extent of anterior head development. (Gene Ontology, GO_2000742)
